RNA-directed RNA polymerase complex
Homo sapiens, Harmonizome dataset COMPARTMENTS Text-mining Protein Localization Evidence Scores 2025

A protein complex that possesses RNA-directed RNA polymerase activity. (Gene Ontology, GO_0031379)

Link: http://amigo.geneontology.org/amigo/term/GO:0031379
Set type: cellular component
Association: protein-cellular component associations from automated text-mining of biomedical literature
Measurement: association by text-mining

Genes (1000):
CRTC3, CRTC2, CRTC1, SLC1A5, PPP1CA, DICER1, AGO1, LOC102724428, AGO4, SIK2, CREB1, SIK3, SH2D3C, SH2D3A, ACE2, AGO2, RTCA, PIWIL4, PIWIL1, TMPRSS2, PRSS57, CD302, AGO3, ENDOU, STK11,
CREM, CTRL, GOLPH3, DROSHA, FURIN, CREBBP, PRKACB, PRKCA, PRKACG, HDAC4, SPECC1, H3-4, H3-3B, H3C13, H3-7, ASZ1, H3-5, H3C7, RNGTT, INS, GCG, PPP1CB, GAPDH, G6PC1, IL6,
CWC15, HDAC9, UPF1, NONO, CD4, FAM3B, ERI1, OXTR, PPARGC1A, TNF, RTCB, CTTNBP2, IFNB1, FBF1, AKT1, TAF4, CTSL, RIGI, IL1B, ACE, DDX1, IFNG, MYOM2, EP300, SIRT1,
MITF, IL10, INSL4, PLP2, TP53, CPSF6, IRF3, KAT2B, ERVW-1, MTOR, CD8A, GML, G6PC3, FOXO1, LYPD3, POMC, DPP4, SUV39H1, NRDE2, GDNF, NCBP1, ADIPOQ, APOBEC3G, IFIH1, KAT2A,
TERT, IFNA1, PRXL2A, NR4A1, G6PC2, CRCT1, MYC, LEP, NR4A3, LGALS4, SREBF1, FOS, MAVS, EIF4E, TNPO3, GP2, PI16, DEDD, SMARCA4, NR4A2, ISG15, MYB, HSP90AB1, PPARG, CXCL8,
SIRT2, PPIA, MARK1, MC1R, CRH, SIDT1, MARK2, STAT1, OCA2, BDNF, CAMK1, CFTR, SELENOO, HSP90AA1, RNASEL, TGFB1, IL2, SRRT, SCGB1D4, STC1, CALM3, HDAC7, DDX42, SMARCA2, RCL1,
PCK1, PAPOLB, MCIDAS, PIK3CA, PAPOLA, TBK1, RAD51, PXDN, RNPEP, PAPOLG, PHGDH, PXDNL, SUMO1, CMTR1, CSRP1, SLC2A4, SLC44A1, RAB3IP, CALML6, CALML4, HNRNPA1, CALML3, CALML5, HIF1A, PIK3CG,
XRN1, GGPS1, STAT2, SERPINI2, RBM8A, XRN2, EXD3, NFKB1, PIK3CB, IL1A, PTGS2, CLSTN1, MTR, RCHY1, MARK3, TRIM5, TXNDC9, EGFR, CTRB2, TBL1X, B2M, CTRB1, CCL2, STAT3, NR3C1,
AASS, EEF1A1, ZNF283, CAMK4, CLPSL1, CXCL10, KCTD11, RNASE1, MCU, CCR5, POLR2G, AGXT, CYP19A1, JUN, NCBP2, POLI, SLCO6A1, UPF2, EIF2AK2, GPT, ATF6, RET, CSF3, HDAC1, DNAH8,
NUP153, IL4, RANBP2, GUSB, ADCY10, CAMK1D, IFIT1, TYR, FAM219B, ITIH4, MLXIPL, BLTP3A, MMP10, OS9, SLC10A3, EIF4G1, NRP1, IGF1, RGS2, ABCA1, GTPBP1, TLR4, RAPGEF3, AHCY, SST,
CTSS, HDAC5, RAB8A, PCK2, CASP3, PAIP1, SOST, CD163L1, CAMK2G, TRAF3, TSPO, IFNAR1, HSPA5, CTNNB1, H2BC21, CYP3A4, ZUP1, RPL13A, BCL2, IL17F, ZGRF1, PPARA, HMGCR, IKBKG, BSG,
FOXO3, APOA1, ESR1, PTRH2, SCARB1, PABPC1, IFNA2, ATF3, HPRT1, HSPA4, IPO7, PSIP1, IRS2, CALR, TBP, PTHLH, PTGER1, ERBB2, ZC3HAV1, JAK1, DDX5, CD209, RGPD2, EGR1, IL7,
MMS19, EDEM1, IMPDH2, CSF2, PTGER4, TLR3, MAML2, MAML3, BRAF, ATM, PDE12, LIPE, EGF, POLR2B, SETD1A, PPL, POTEF, MOV10, PER2, TENT2, PHB2, CCND1, MAML1, SREBF2, CD19,
TYRP1, HDAC3, NSG2, SLC6A19, IL20RB, TOMM70, IRS1, MAPK3, PDE4A, MAFA, MB, SCARA3, PHB1, ABCE1, CLEC4M, SAMHD1, MARK4, DNMT1, GP5, SETD2, IKBKE, RSU1, STX3, PTEN, INSR,
G3BP1, H1-0, XPR1, FASN, SRC, CTSB, DHX58, SDE2, DHX38, RAPGEF4, FDPS, NR1H4, NR0B1, HDAC2, BCR, PPIG, TRIM25, RPS6KB1, DDB1, ADAR, IL13, CXCR4, PPP4R3A, IRF7, NCOR1,
PTPRC, PPP4R3B, TMEM37, SGMS2, TLR2, DCP2, CDC42EP3, TMEM41B, H2AC20, H2AC19, CARTPT, MDM2, MILR1, PTH1R, PLIN2, CYP11A1, ANPEP, CDKN2A, BMAL1, TMPRSS11D, JAK2, NR0B2, TTR, PKIB, CD36,
CRY1, APOE, ESRRG, NCOA1, CD274, CETN1, EXOSC9, TEF, SEC61A1, ARF4, ID1, SPA17, POLR2A, BST2, EPHB2, EIF4A1, RHOD, CEBPG, ERV3-1, EIF4A2, TLR7, PDE4D, SGK1, CANX, PRDM16,
ZNF274, DDX47, RHCE, PARN, CASP8, PKM, MX1, SLC6A8, DAZ4, SKIC2, TFEB, POLD2, FN1, LOC102724560, ULK1, MTREX, XBP1, TAOK1, CDK4, ATP1B1, TYK2, OXT, GCGR, APOBEC3F, CCL5,
OR1K1, ADCY4, UBC, PYDC1, TARBP2, CCL3, PTGIS, BCKDHA, SMG1, IL15, MAPK8, KAT5, SUCO, GSPT1, KIT, CDK2, HCFC1, SDHC, RPLP0, H2AZ1, EZH2, AAK1, PLPPR2, PALS1, XPO1,
CXCL9, EXOSC7, TTF2, ERVFRD-1, TDRD9, TNFSF11, NR5A1, FABP4, GHRL, ZFP36L1, RPS6KA1, DNAJB1, PRMT6, TXN2, ANXA5, SEC14L3, NUP98, PARP1, CAMKK2, TNFSF9, DCT, SIN3A, CENPA, PPME1, CDK1,
ZYG11B, BRCA1, DDX3X, STUB1, B3GALT6, PRMT9, TMBIM4, MYD88, DENND4B, SERINC1, IFNA17, FBP1, NLRP3, HNF1A, RPLP1, G3BP2, DUSP12, ILF2, RPS6KA5, SERPINB3, MAP3K1, PCNA, EDN1, KCNH2, DKC1,
SEC31A, SMAD3, SF3B1, KAT6B, ABCB6, PIK3C3, ASAP1, PLP1, ERN1, MAPK1, CD34, TSFM, WTIP, NKRF, TUT4, MX2, IFNAR2, AGFG1, RPS6KA3, PRKAA1, UCP1, FGF21, EXOSC4, DEK, PRIM2,
GSK3B, OR1L4, ALK, GPX3, CYP27B1, PIWIL2, ILRUN, SERPINB6, POLA2, SFRP4, ABCG1, IRF1, PITX2, RPS6KB2, AXL, HBS1L, ORAI1, GPX2, ZFAND1, CAGE1, APOBEC3A_B, NPC1, DYNLL1, AREG, LGALSL,
SEC63, CGAS, FBL, YY1, SLC12A8, SSR1, RELA, IL5, ATG5, PDE7A, SDHB, WDR5, MC2R, FOLH1, AJUBA, BANF2, SLC6A11, RABIF, ADCY8, EWSR1, ABCG5, SMARCB1, OAS2, RPP30, GPX6,
NUAK2, SLC6A13, EIF2AK3, GPX8, DIS3, IL18, ADRB2, IFNL1, F3, GPX7, BRD4, NFXL1, ZNF263, PTGER3, WRN, CD80, TFF3, IGFL2, EXOSC10, NCOA3, FGFR1, NUAK1, LIMD1, RAB11A, VGLL2,
EPX, TSC2, NRIP1, ALDH7A1, SOX9, DGCR8, EEF1AKMT3, PMS1, LMAN1, SRSF1, IRF9, GPX5, ANXA2, SOCS3, PDE10A, MAT2A, KPNA1, MMP11, NANOS3, DNAJC5, VASP, GLP1R, SEBOX, KCNK10, LCE1A,
NFKBIA, HLA-A, IGF1R, DAZ3, CCDC69, CYP7A1, RPTOR, NFE2L2, CDPF1, ZNF185, PLAG1, DNMT3B, APOB, SLC12A6, HSPA8, FGF7, CBX5, PDE4B, LRIG2, TRAF6, DHX9, GNAS, KITLG, PDGFRA, TELO2,
PROK2, CLEC12B, IFIT2, PGK1, FXN, CRY2, CASP1, MAPT, JAK3, ITPR1, TERF1, NAA11, NPR1, CDK6, MAP2K2, CDK9, TLR8, TCEA1, EIF3F, EFL1, ZKSCAN7, EHMT2, HMGCS1, KLHL42, FOXP3,
OAS1, UBP1, HSD17B2, SLC29A4, TCF15, DNMT3A, NPTXR, TG, NPM1, TRIM28, PTGDR, AK1, HMG20A, PCBP2, EZR, CPSF4, GNL3, PSMD5, CTLA4, CEP290, TPI1, PPARD, PRB3, H4C15, CCNA1,
NTRK2, CLOCK, KLF4, MAP2K1, EEF2, LOC107987479, ADA, IL6R, AKAP1, GLB1, HAVCR2, TMEM97, H4C7, DAZ2, TCN1, KCNQ1, BECN1, SMG6, NFIB, LRRC69, VAMP7, MAP9, NFATC4, TOM1, EREG,
SETDB1, FGF1, DDX17, PAGE5, PPIB, AGTR1, PARP14, CXCL11, UPF3A, TLR1, AGRP, MMP9, SLC35B2, MBTPS1, KMT2A, EXO1, ATG7, PYGL, CD28, OGT, BANF1, NPY, STRADA, ADCY5, EPHB4,
DCP1A, EIF3E, MEF2C, PPARGC1B, PYGB, AKT2, MEX3D, COMMD6, MGAM, WT1, NKX6-3, NUTM1, TCF7L2, TLE7, ZNF354C, IGF2, BCL2L1, ALYREF, CEBPA, EIF4E2, GCDH, PDE6B, TLR9, CREB3L3, CCNL2,
SYNGAP1, FZR1, ICAM1, NXF1, PPP2R2A, PDCD1, ZNF398, PKNOX1, FKBP1C, LARP1, SHC2, GSTM2, NUP160, PNPLA2, LMNA, CYCS, TMPRSS4, TENT4B, PRIM1, SCAP, BMP8A, TBKBP1, PIK3C2A, PPP4C, IL3,
GSR, ALPL, PLB1, CENPB, PLD6, SNRK, CREB5, ZCCHC7, LDLR, PLK1, ZNF346, KPNA2, GNRH1, CCDC186, IFNA10, IFNA16, PCNP, SRP19, IFNA7, YWHAE, RPL5, LAG3, ACOX1, AHSA1, FGF9,
KLKB1, FGFR2, SIRT6, GYPE, AGTR2, MMUT, TNRC6A, SLC2A1, ZNF629, ZNF763, ZNF44, ZNF501, MEF2D, ZNF436, RB1, CAB39, ABL1, FOXL1, FKBP1A, CYP2R1, SRPK2, IFNA13, EBF4, MPZ, TUB,
B3GAT3, MPLKIP, SLTM, FGF10, CCNB1, MYH14, MPO, PRKAA2, CXCL12, CXXC1, SCD, RTL1, TIMELESS, ZNF80, NLRP2B, DDX56, NHP2, ANKS1A, BAX, PLA2G4B, PYGM, RTN4, PCED1A, SKP1, HMGA2,
EEF1A2, EED, PARP9, ADRB3, GTF2B, ORM2, IFNA4, KCNA3, CEL, LEO1, DNAJC28, SIL1, DKK1, PIR, PARP16, MECP2, IFNL3, PCSK5, AXIN1, CITED1, TARBP1, ZNF569, SPHK1, PPP1R1B, ADGRG1,
HCFC2, ALPP, OSTF1, FGF22, FGF16, SCARB2, MXD4, CABIN1, NLRX1, SMPD1, RPP40, RPP38, CDC40, PSPN, FGF17, FGF4, MELK, GABARAPL2, GLI1, NUP62, PLA2G4A, NUCB1, IFNA21, SARDH, RBBP4,
GZMM, PNLIPRP1, MTFR1, CREB3L4, NPIPA2, ENPEP, IFNA8, IFNA14, FGF5, IFNA6, MC4R, NCAM1, TRH, IFNA5, GRK3, DDIT3, HMOX1, CEBPB, GLRX, NGDN, UXT, LBR, ECI1, LCK, HOMER2,
MYBL1, GABARAPL1, ZNG1F, MSMB, MYF5, TRDMT1, THAP6, RFX7, APP, FCGR3B, CTRC, TULP1, VDAC1, SND1, DDX6, RPL27A, BICD2, CCDC6, MYBPH, HRAS, MSN, NTSR1, FGF6, SLC33A1, CHEK2
